GO term: pantetheine hydrolase activity
Species: Sus scrofa
Database: Gene Ontology annotations
Description: Catalysis of the reaction: (R)-pantetheine + H2O = (R)-pantothenate + cysteamine.
Identifier: GO:0017159
Parent terms: is a hydrolase activity, acting on carbon-nitrogen (but not peptide) bonds, in linear amides
Aspect: molecular function
Evidence codes: EXP inferred from experiment; IBA biological aspect of ancestor; IEA electronic annotation; ISS sequence or structural similarity

Genes annotated directly (2):
- VNN1 (vanin 1): enables, EXP PMID:10567687; IEA; IBA; ISS
- VNN3 (vanin 3): enables, IBA; IEA
